GOBP_NEGATIVE_REGULATION_OF_HEMATOPOIETIC_PROGENITOR_CELL_DIFFERENTIATION
Mus musculus, MSigDB 2026.2.Mm, GO biological process

negative regulation of hematopoietic progenitor cell differentiation

Exact source: GO:1901533

Members (13):
Hspa9, Notch1, Hes1, Mixl1, N4bp2l2, Nfe2l2, Mettl14, Tmsb4x, Hes5, Dpf2, Myb, Pcid2, Tcf15
